spermatogenic failure 73
Homo sapiens, GenCC gene-disease validity submissions

Identifier: MONDO:0030818

Genes (1):
- MOV10L1 (Mov10 like RNA helicase 1): moderate (autosomal recessive, PanelApp Australia) PMID:20534472 PMID:35476666
